S-adenosyl-L-methionine transport
Arabidopsis thaliana, Gene Ontology annotations

The directed movement of S-adenosylmethionine, S-(5'-adenosyl)-L-methionine, an important intermediate in one-carbon metabolism, into, out of or within a cell, or between cells, by means of some agent such as a transporter or pore.

Identifier: GO:0015805
Synonyms: S-adenosyl methionine transport; S-adenosylmethionine transport; SAM transport
Parent terms: is a sulfur compound transport
Child terms with annotated genes: S-adenosyl-L-methionine transmembrane transport (5)
Aspect: biological process
Evidence codes: IDA direct assay

Genes annotated directly (1):
- SAMC1 (S-adenosylmethionine carrier 1): acts upstream of or within, IDA PMID:17098813

Further genes annotated to more specific terms (4):
AT2G26360, AT4G11440, Mfl1, SAMC2
